Organism: Homo sapiens
Source: ChEA3 tissue library, other lower GI
Content: genes co-expressed with the factor in samples of this tissue

Co-expressed genes (300):
SHQ1, TMEM209, ZNF891, ZNF605, GAN, USP3, SUGT1, EPB41L4A, SLC9A7, CROCCP3, IKZF3, PRPF18, FBXL13, ZNF675, FRRS1L, RCAN3, VDAC1P8, SUZ12P1, BCLAF3, UBE2Q2P1, SLC71A3P, RP11-726G1.1, LRP2BP, RP11-451G4.2, DMAC2L,
STK4, USP8, LASP1NB, BAALC, SMG1P7, ZNF813, TPTE2P2, ZNF154, SLC38A6, ANKRD20A3P, XKR4, ZNF761, RP11-381O7.3, CSNK1G1, ZNF518A, CTD-2311M21.2, PDXDC2P, ZNF19, C2orf92, DLEU1, AKTIP, RRN3P3, TPTEP1, RP11-504P24.3, CASP8AP2,
ZNF845, HMGN2P46, YIPF4, DISC1, ZNF383, TMC3, NKAPP1, MPV17L, KCNB1, ARK2N, NSUN3, CC2D2B, C12orf60, SYNJ2BP, AC002429.5, NPM1P26, LINC00674, SLC44A3-AS1, BMS1P1, SUGT1P2, ZNF345, TIMM23B, SMG1P6, ZNF468, MRPS31P5,
ZNF701, ZNF808, TMOD3, RP11-1023L17.1, FAM231D, ZNF550, KRTAP5-11, ALG1L2, ZNF778, CD96, ZNF267, TPTE2P6, HELB, SLC35A3, RP11-497H16.7, CR848007.2, ERCC4, SPINK7, ATP6V0D2, LRRC8B, TMEM62, LINC00431, WHAMMP3, XX-CR54.1, SLC22A25,
MMAA, CTTNBP2NL, RP11-159D12.5, RP11-353N4.5, LRRC37BP1, CA5B, HAPSTR1, GANC, CEP164P1, ZC3H6, ZNF442, ZNF839, CHRNA5, KLRK1, RP11-815J4.6, ZNF816, GTF2IP12, FSD2, METTL21EP, KIF28P, TEX9, PDP2, SMURF2, MAPKAPK5, CCDC180,
CCDC150P1, RSKR, RP11-10O17.1, SMAD1, GNRHR, F2RL3, TTN, HLA-L, CH17-472G23.2, PARG, ADAM20P1, SEPTIN14P19, USP49, ZNF549, CTD-2083E4.5, INO80D, SLC22A4, CARINH, CTD-2026D20.3, RP11-43F13.1, CFAP92, SNX18P3, LRIG2, UHRF2P1, P2RX7,
ROCK1, MED6, SUGT1P3, UBE2Q2P2, HMBOX1, GPR65, POLR1HASP, RPL23AP17, TAOK1, ANKRD20A17P, GJA9, THUMPD3, TAS2R12P, LMNTD1, ARAP2, PHB1P12, SMPDL3B, BCORP1, PARGP1, RP5-1063M23.3, KRT18P31, STX17, ZC3H10, INSL6, RP11-177B4.1,
AC092835.2, ZNF57, GTF2IP7, CEP152, PAQR5, AC098826.5, ARHGEF38, BMS1P4, ARHGAP11B, METTL15, ZNF566, SLCO5A1, KIAA2012, RP11-484L7.1, IQCH, SCAMP1, BMS1P2, TAC4, ANKRD18DP, RP11-275F13.3, CD38, NUDT3, FAM153B, H2BC18, NANOS1,
SMIM31, CTD-2116N17.1, FAM91A1, ZNF101P2, CCDC175, AC009120.3, AC007875.2, PGBD4, ZNF200, SUGT1P1, RP11-1305N21.3, ADAM20, RP11-308D16.2, MLIP, ALG10, CTC-527H23.1, PLGLB2, HAUS2, RP11-206L10.8, SPECC1L-ADORA2A, ZNF44, HERC2P4, RP5-1021I20.4, RPL23AP81, OVOS2P,
RP11-295P9.13, RP11-15B24.5, ENPP7P8, SNRPCP4, ZNF525, EDRF1, TTC6, SLITRK5, BRI3BP, AC093642.5, RRN3P2, HYCC2, RP11-252A24.2, AC000095.12, RP11-495P10.10, PMM2, RCL1, MDM2, ZNF26, RRN3P1, CCDC162P, BP-2189O9.2, RP1-274L7.4, GXYLT1P4, CH17-385C13.2,
ANKRD20A4P, LINC00680, ZNF596, ULK4P2, NSUN6, RPL3L, RP11-18B3.2, EAF1, PLGLB1, OR2C3, BMS1P17, ZNF564, MTHFD1P1, CYP4F30P, OR51K1P, SMURF2P1, RP11-146B14.1, SLC30A5, LRRC7, RSPH10B, RPL30P2, RP11-848G14.2, GS1-114I9.3, ZNF382, FAM91A3P,
RP11-266K4.1, MCPH1, TRIM58, ANKRD18CP, RP11-119D9.4, UCHL3, DPY19L2P2, NFATC3, GTF2H2C, YWHAEP7, LLNLF-173C4.1, ZP3RP, FAM47E, RP11-167N24.3, GOLGA2P11, LINC03124, ZNF141, CSNK1A1, TIAM1, LDHAL6B, NPM1P43, RPL23AP30, CD99P1, ADAM29, GUSBP1

Transcription factor: ZNF765 (zinc finger protein 765)
